GO term: sphingolipid delta-4 desaturase activity
Species: Danio rerio
Database: Gene Ontology annotations
Description: Catalysis of the reaction: an N-acylsphinganine + 2 Fe(II)-[cytochrome b5] + O2 + 2 H+ = an N-acylsphing-4-enine + 2 Fe(III)-[cytochrome b5] + 2 H2O.
Identifier: GO:0042284
Synonyms: delta-4 sphingolipid desaturase activity
Parent terms: is a oxidoreductase activity, acting on paired donors, with oxidation of a pair of donors resulting in the reduction of molecular oxygen to two molecules of water
Aspect: molecular function
Evidence codes: IBA biological aspect of ancestor; IEA electronic annotation

Genes annotated directly (1):
- degs2 (delta 4-desaturase, sphingolipid 2): enables, IEA; IBA
